# (R)-2-hydroxyglutarate (NAD+) dehydrogenase activity

Organism: Saccharomyces cerevisiae S288C
Source: Gene Ontology annotations
Aspect: molecular function
Evidence codes: IDA direct assay; IEA electronic annotation

Catalysis of the reaction: (R)-2-hydroxyglutarate + NAD+ = 2-oxoglutarate + NADH + H+.

Genes annotated directly (2):
- SER3 (phosphoglycerate dehydrogenase SER3): enables, IDA PMID:26774271; IEA
- SER33 (phosphoglycerate dehydrogenase SER33): enables, IDA PMID:26774271; IEA

Identifier: GO:0120568
Parent terms: is a oxidoreductase activity, acting on the CH-OH group of donors, NAD or NADP as acceptor; is a (R)-2-hydroxyglutarate dehydrogenase activity
